microRNA set: GO0032940 secretion by cell
Species: Homo sapiens
Database: miEAA, miRWalk GO mature

microRNAs (17):
- hsa-let-7e-5p
- hsa-miR-1-3p
- hsa-miR-103a-3p
- hsa-miR-148b-3p
- hsa-miR-155-5p
- hsa-miR-16-5p
- hsa-miR-192-5p
- hsa-miR-199b-5p
- hsa-miR-215-5p
- hsa-miR-24-3p
- hsa-miR-30a-5p
- hsa-miR-30e-3p
- hsa-miR-34a-5p
- hsa-miR-375-3p
- hsa-miR-454-3p
- hsa-miR-484
- hsa-miR-615-3p
